Gene set: SUM159PT
Species: Homo sapiens
Database: Harmonizome dataset Heiser et al., PNAS, 2011 Cell Line Gene Expression Profiles
Set type: cell line
Association: gene-cell line associations by differential expression of gene across cell lines
Measurement: gene expression by microarray

High expression (1256):
ITGB3, SCN9A, F2RL2, TRPM3, MYOZ2, NPTX2, ADAMTS6, SULT1B1, COL8A1, IRX2, ADAMTS9, TLR4, NETO1, AOX1, TMEM100, ADARB1, PPFIA2, OR51B2, CD200, EDNRB, ADGRF5, LRRTM3, CDH8, PTPN22, SCG5,
GPM6B, GABRG2, ARHGAP18, ADRA1D, CPA3, CSPG4, FLVCR2, HBE1, UTP15, NLN, DGKI, INSC, SGTB, CNR1, PTCD2, ERG, ANKRD29, RIPPLY2, RTN1, HTRA3, DEPDC1B, CD163L1, DUSP23, MYL1, SNAPC1,
CCNB3, ZNF438, IPO11, PDPN, TNPO1, SLC35E4, MRPS27, HSPB3, RAPGEF2, OR10Z1, GPAM, ST3GAL6, TAFA1, ZBED3, NALCN, SRGN, MYPN, NMT2, RPGR, SLIT2, FMNL1, IL32, WDR75, OR51I1, XKR3,
PAQR3, CDK5R1, GUCA1B, ATP2B1, LRRC40, RGS13, CD274, GPR176, OR52D1, LPP, TIMP1, CD33, STX2, GBE1, CDH18, ABCA13, CCNB1, TIPE3, KIF2A, OR51B4, CCBE1, BEX1, CADM3, MAGEC2, PAGE5,
CDH12, CALCRL, HHIP, SCN3A, SGCZ, ABCA6, ATOH8, ENPP2, COL6A3, RXFP1, EHD4, ITGA10, HGF, MSTN, NEGR1, SFPQ, MMP19, OR2T8, PPWD1, OR52B4, CA9, CREB5, GADD45B, NDUFB6, GPR85,
SF3A1, KCNAB2, PDCD11, DHX29, OR10A5, CRADD, AADAC, TRHDE, PLAT, PVR, ERCC8, SERPINE1, XRCC4, TRHR, FOXD1, KLF9, PCLAF, FARSB, TRIO, NPPB, GLIPR1, NKX6-1, RCN3, PKNOX1, CCDC68,
MUC13, AGPAT4, AKAP12, CHST2, ST18, TRPC4, OLAH, CCNH, STX11, ITGA5, BEST3, LACTB, NFIC, SLC14A1, WDR72, FAM24B, BAAT, CUBN, ROS1, WIPF1, IGLV4-69, BLID, GALNT5, FHL3, F2R,
NTF3, OR10H3, OR51B5, FOXC2, PAQR5, BDP1, TNFRSF1B, BBS7, ZNF366, KLHL18, E2F7, ZBTB16, CENPH, CDK2, CNTNAP4, IL18R1, HPCAL1, PCBP4, TAS2R8, SAFB2, NOAZFP, SARM1, ABCG2, GAB3, PRKD1,
EIF5B, FRMD3, DSEL, EIF4E2, PLAGL1, TMEFF2, NOC3L, ADAMTS12, XAGE2, ANGPT2, APLN, MICAL2, TNFRSF1A, SAMSN1, PAGE2, GABRG1, CALHM5, ABI3BP, CCN4, ODAD2, APCDD1L, ANAPC5, RRAD, FMO3, HLA-DOB,
GDA, SLC22A10, PXK, MAGEC1, MUSK, PCDH17, DDX21, TLL1, IFRD2, PTPRC, CHAC2, TNFRSF11A, PRPF4, GNPDA2, NUDT16, MYLK, MAPRE2, CYP19A1, IGLV3-10, PIK3CG, OR5AK2, TMEM156, MBNL1, CUZD1, RAPH1,
TNFRSF9, HIF1A, NOG, NOC4L, CBLL2, ILK, CEP164, GFRAL, TPST2, HSD3B2, NAP1L5, OR2G3, COQ10A, LY86, ADAT2, OR2T12, NEXN, S100Z, OR4D9, KRTAP13-1, OR8J1, PDCD1LG2, EGFLAM, F10, TMEM158,
AICDA, STMN4, CENPK, ADGRL3, ANKS1B, HTN3, BMP10, MPP4, CATSPER1, SCML1, ARSL, ISL2, PCGF5, MAP1B, TRGV5, STEAP3, POLR1F, TXNRD1, NUP37, ITGA7, KIR3DL1, ARL13B, TMTC1, ALAS1, GYPC,
P2RY13, HK1, CDH2, MSR1, SRPX, PLK1, MDN1, TPK1, LPXN, XAGE1B, SLC25A3, SLC16A7, CBLIF, EVI5, IL33R, CD5, SERPINB12, ABI3, TNS2, ABCA8, SIRPA, FGD4, EID1, FKBP11, DIO2,
MPP1, CRISPLD2, MEFV, PWP1, TRIP13, CIDEC, TRDMT1, CASP8, PSMD13, PLPP1, COPS2, PSME3, WDR12, DYNLT2, FGF13, ODC1, CEP55, ZEB1, BZW2, PSMC3IP, ANXA13, MAPKAPK3, AJAP1, NRG1, EEA1,
EFTUD2, DGKB, HMOX1, PID1, CDC123, CCDC86, NPAS4, MYL2, CEP135, DCUN1D5, SHQ1, GNG12, UGT2B7, MMP1, SYT11, SPANXC, SLC9A9, EPHA3, LRRC7, CCNYL2, RUNX1T1, DKK3, UBE2E1, SH2B3, ITSN1,
NKG7, PPP3CC, SPANXA1, ZNF215, SLC16A12, RRP12, SKI, TMEM177, RAB32, SHCBP1, VIM, HSD11B1, AFF2, SH2D1B, UTP20, BCS1L, PDYN, LAPTM5, ITGA11, EBNA1BP2, POLK, FSCN3, LONP1, CD80, GYS2,
PCOLCE, EIF3F, GUCA1C, OR8J3, KRT34, GRAP2, FCAR, SGO2, DMBT1, EFHD2, HECW1, NECTIN3, RGL1, ERCC2, KCNG2, SF3A2, ADSL, FKBP7, IL7, PBK, NEDD4, KPNB1, PLEK, SLC38A4, GAGE12C,
AIM2, RHAG, MAP4, ZNF488, ABLIM3, CSMD1, CPNE7, NUP93, JAM3, FCRLA, PTPDC1, ADGRG2, TMEM47, HTRA2, CCDC80, SDC3, RSL1D1, DDX46, GAGE1, DSCR9, DNAJB4, TTLL11, PCOLCE2, RRM1, PPP1R12A,
S100A4, PRSS2, LYZL6, DUSP1, ETV1, PSMD9, NAV3, ELK3, CDCA3, MYH9, RASL11B, COQ3, POLR2L, GDF11, USP53, VWC2, OIT3, SFXN3, PTX3, PBOV1, ACSL5, OR8B12, GALK2, GSTO1, H2BC12L,
EMP3, CCNA2, SLC30A5, PNLIPRP2, FUCA2, TIGD4, BCAT1, PCDH9, STRA8, LSM6, PPP1CC, RYR2, TFAP2D, NUP98, TTL, OR51F2, FCGR2A, KCTD14, LYAR, ADAMTS16, ADGRB3, APBA2, ERLIN1, GPATCH3, CRYGA,
GPX5, GAPDHS, CPA4, MMP2, VSTM2L, RHOA, POU4F3, ABHD6, LIFR, DDI1, ARHGEF10, DOCK2, FMNL3, CFL2, DDX43, PDLIM4, GDF6, NUDT11, SULT1E1, PROCR, OR5M9, POLR1B, PLAG1, PRKCA, DDX55,
GPR25, LRRTM2, TCOF1, RAB23, SLFN11, PTN, SEC14L1, CCL18, PDGFRB, ADCY3, LIMS1, SPANXD, FGF5, VGLL3, CCL20, ELOA, POLR1A, MYCT1, RAB33A, SLC2A3, SLN, TPM2, POLR3G, QTGAL, SLC38A2,
PRSS3, USP9Y, MAP2, BCCIP, SERPINI2, GUF1, ZSCAN12, OR2AT4, TGFB1, RAB11FIP2, KCNQ5, ABCC9, AAAS, EVI2B, MKI67, CLTCL1, NRP1, TAAR5, PTRH1, TGFBR3, RTTN, AKAP14, ZEB2, GFPT2, FRMD4A,
FTSJ1, ACO1, PAQR9, GLT8D2, CUTC, TFDP3, DCTN2, MSRB3, CSMD3, FKBP14, KRT75, FOXF2, ARMC8, SLFN12, EXOSC9, CNTNAP1, ANK2, SPI1, NFKB1, NNMT, ATRIP, NOL10, AXL, OR6A2, CRYGS,
ESD, MTMR9, KBTBD8, FXN, SLC35B4, GEMIN6, ADAMTS2, UTP3, SSH1, DOCK10, MTREX, TIPE2, PCBP3, LHX8, BIRC3, TSLIG3A, SLC19A1, IMPDH2, TAAR1, H1-3, HIPK2, SYNPO, FN1, SLC1A3, OR10S1,
DPF3, PDCD5, MMP3, RPS27A, DHODH, ZFPM2, FEZ2, PADI6, PLP2, PALS1, COL5A1, CRIM1, BUB1B, ATAD5, SPEN, GNG2, LRRC49, HPD, NEDD1, CHST4, GPR63, CDH6, OXT, AGPAT5, DGKG,
USH2A, ZNF804A, KIR2DL1, DUT, ATG9A, PLAC8, PFKM, EIF3B, CDK4, KCNIP3, PPP2R1B, FMN2, PABIR1, FCRLB, PROS1, ADGRE5, ADH4, ABLIM2, CSF1, DYNLT5, SYNE1, MARCHF10, CCL26, OR6M1, EYA1,
EID2B, SEC23A, SNCA, CDK7, MAGEA12, KIF20A, KCNT2, GABRR1, LALBA, OR6B3, FBXO30, RBMS3, AQP9, CCDC124, ELOVL6, STXBP5, ANKRD1, GCNT1, MON1A, FOXF1, DAGLB, ABCD2, GATA6, PDGFRA, ANPEP,
LACRT, RGSL1, HES7, SNX7, ADI1, PARVB, CENPE, SAAL1, NNT, THBS1, BAG2, SNU13, SEC22C, CD226, BRD9, PRDM8, COL1A1, DCN, SF3B5, PINK1, LY6G6E, ANKDD1A, PRIM1, CACNA2D3, SRM,
IL15RA, HSDL2, VNN2, KIF7, CTSG, OR51I2, NPM3, FOXR2, ME2, MRPL54, HBG2, PITPNB, TGFBR2, OR2D2, PTPRR, RPS26, DCBLD1, EVI2A, POU3F3, TMIGD1, RNF8, OR52N2, GJA1, ITGB3BP, GTF2H2,
SLCO6A1, SGIP1, POLQ, NSUN2, PRDX3, RBM19, ANKFN1, AFP, BDKRB1, TTLL2, NR3C2, PYY2, HYCC1, VRK1, MOXD1, PRR16, SLC25A22, PTGDR, NOL9, DYNC2H1, TLN1, MGAT2, NRCAM, ELL2, MANEA,
OR51T1, PES1, FHOD1, ATG3, ANGPTL5, EIF2B3, SOX7, SNAP25, ZWILCH, MLLT11, DHX30, CPA5, GSX1, HS3ST3A1, SACS, SHROOM1, DKK1, CA13, RAI14, CHML, FPR1, CAVIN2, MARCHF3, CDH13, GAS2L3,
MEF2A, RBM3, MAGEA6, LINGO4, EEF1E1, CHN1, ANKRD40, SNRPD3, CCL24, SP5, CSAG4, ADIPOQ, ASPNAT, EXOSC10, TGM6, WDR35, OR13C8, PLPP4, PRMT5, TXNL4B, CASP1, INTS9, NAV1, COL4A6, F2RL3,
PIK3R1, FGF2, HSD17B11, ZBTB20, TNIP3, ANTXR2, PTPN1, HINT1, MCTP1, CLEC1B, UAP1, SKP2, POLR2E, DLC1, OR8K3, RNASE3, ST6GALNAC3, CENATAC, ADAM2, SPARC, ADAM18, VCAN, MYC, PDK1, GOLIM4,
ALPK2, SLC20A1, SSTR1, EPB41L3, FOXA2, DDX1, CALML4, CKS2, PTPRD, OTP, PDZD8, PLEKHO1, PGK1, MS4A6E, OR4A16, MSC, HYAL3, RPS13, FAM133A, LOXL2, PGM2, MRM1, IL19, RIC8A, UCK2,
GPR78, TTLL12, RPL9, ITGA1, ACAT1, LRRIQ1, PLD5, CPOX, KCNQ3, PHC2, EIF3G, SPTBN1, WNT10B, PPP5C, MAOA, PLPP3, ASPHD1, GNG11, GTF2H5, OXCT1, PRR11, SYDE1, IFIT5, COL16A1, SNX8,
XPO6, EN1, STEAP1, HNRNPA1, ADAM12, ROR1, THOP1, PRMT3, ACTN2, ID3, MC1R, BMP15, SYNJ2, LRRTM1, DAZAP1, TEX10, BBX, LIMS3, ATP4B, TNFRSF10D, NGLY1, DTWD1, NLRC5, WNT2, EXOSC2,
TNFRSF10B, HOXC8, IL6ST, RAMP1, GNB4, FSCN1, ENG, SCARA5, OR51B6, ASPHD2, LSM10, TMEM130, ARSJ, PYGO1, MAGEA2, ZNRD2, TTC33, PRPH2, TGFBI, LCP1, INPP1, HABP4, STAMBPL1, AMDHD1, SLC36A3,
OGFRL1, SLAMF7, SUV39H1, TYW3, CMKLR2, DNMBP, GIP, STMN1, KNG1, GSDME, TNRC6A, UCN2, SSB, TXNDC15, SLC8A1, RIPOR1, RNF186, PCDHB5, CAMK1, FKBP10, SPINK7, SCN7A, CCN1, DACT3, KCNE4,
GNG10, GPR21, OR51M1, AHI1, MS4A12, PCBP1, NSMCE4A, DEPDC7, POP1, IL26, IFITM2, NT5C1A, MC3R, SCARB1, ERRFI1, HNF4G, HOXC4, YIPF5, BUB3, RNF34, TRIM23, TUBB6, PSMG3, FARSA, EPHA7,
TMEM43, TRPC7, CCDC28B, CLDN20, OGFOD1, DST, CPA6, RPL34, GNL3, CRHBP, TFB1M, VIP, KHDRBS1, FHOD3, FIGN, NETO2, WDR36, SEMA7A, TOMM22, RGS18, FYN, SLC9A3, FBLN1, CDC27, AKR1B1,
CSTF2T, TAAR8, HACD1, PIWIL2, FNBP4, PANX1, MRTO4, GRSF1, ANKRD28, ADGRE1, WDR1, DOCK11, WASF1, DDX52, RGS2, KHDRBS3, MRPL37, TUBA4A, ARG2, RFWD3, CBFB, SOD2, MIA2, ALDH18A1, E2F4,
COL4A4, CPN2, KIF5B, SLC25A31, TACC3, LSM11, NKX6-2, FOXE3, SMNDC1, DCTN6, SLC17A1, PFDN1, CEP290, GPBAR1, NUCLEOLIN, NF2, KIF11, GPR139, XRRA1, GIT2, OR7D4, OR1E2, OR2K2, HTRA4, SGTA,
FNDC8, GLT8D1, PTS, DOCK5, OR8B8, RPP30, MED14, DHX37, OR1B1, PARVG, MT2A, FERD3L, TAMALIN, NCLN, ANKH, DYNC1H1, MRPL4, OR5AC2, EP400, U2AF1, PNN, CTDP1, SERPINA12, GJB7, SH3KBP1,
NSMAF, NUBP1, ST8SIA5, POLR1H, GTF2E2, TBC1D19, POGLUT2, RAB34, GLIS1, OR9G4, OR2B11, GPR84, SLC15A4, RAD23A, SLC22A8, LHCGR, PACSIN2, MAGEE2, NUP43, GTSE1, RAN, ALS2, DMD, DDX23, GGH,
CCDC107, GNPDA1, TRPC1, PRC1, HIRA, METAP2, LYSMD2, MBD2, HDAC2, GPR12, LHFPL3, IL17C, CLASP1, LTV1, FIGLA, CDCA2, KYAT1, RNPS1, HPRT1, EHD2, ETS2, GPR65, OR6F1, SNX3, TXK,
CIP2A, PITRM1, POLR1C, DRD5, CCT2, CORT, ANGPTL6, IGFL4, AMIGO2, PEX3, PSPN, CAVIN3, DSE, UBIAD1, BTBD1, GTF2H3, HUS1B, RBP3, KIF23, IGFBP4, GSG1, REXO2, ZNF81, ADGRG7, OR6B1,
NUP107, DLL3, ANTXR1, UTP4, ATG4C, GUCA2B, TBXT, CCN2, GPR17, SORBS3, PFAS, HNRNPR, CA3, HDDC2, ADGRE2, PALM2AKAP2, SMC4, ZNF23, SLC30A7, CAVIN1, EXOSC1, MT1X, QDPR, LGALS1, ARHGEF1,
CD38, AFG2A, TARDBP, KLHL5, SOX8, SRGAP1, ECHDC1, PPP2R3A, MT1B, NUDT21, PAG1, DDX51, INMT, EIF5A2, CAPSL, GIMAP5, ARPC2, STK32C, BRCA1, FCN3, CLRN3, MCM3AP, ATP1A2, PUS7L, NPTX1,
BID, ABCE1, ILF3, VASP, AIFM2, EIF5, MRGPRX4, KATNAL1, MTRR, PSMB9, GABRA4, KRT84, USP16, MT4, AQP6, SNX15, ASNSD1, ACSL4, NSD2, NCBP1, TMIE, PDGFC, SLC26A2, CDC42EP2, ATM,
TLCD3A, ITK, ADGRA2, RAB31, GABRB1, CENPI

Low expression (1807):
GGA2, PTPN3, MYO1C, MID1IP1, OSBPL2, ZFTRAF1, ZNF362, NANOGP1, COG6, CMA1, OR5B2, AGTPBP1, CASP12, KIF13A, CYP1B1, DHRS12, FNBP1L, APPL1, DEFB123, IGLV3-16, VGLL4, ZNF624, ZNF444, P2RX4, DDX53,
ZNF341, CHFR, ISOC2, ECHDC2, ACVR1B, FAM9B, AANAT, FARP1, TSPAN5, OR10H4, SPATS2, PRKCZ, ETNK2, ZNF718, BICDL1, RAB5B, LGR5, CTNNBIP1, PLPP2, ABCA5, HES1, IGSF8, HACD3, OR1S1, ZNF18,
GPR4, ZBTB4, CCDC91, NUDT14, TMEM54, KRABD2, RNF44, TMCC1, BCL2L11, PDK3, MUC8, FUCA1, OR52I1, RRAGA, ETV3, GZMK, KCTD15, YIPF2, KCNG4, GRIP1, GRAMD1C, OR4C3, ADIPOR1, TMEM87B, SHB,
RCCD1, YPEL5, TEX13A, TRGV9, MS4A3, OR5D3, DDX59, EPB41L5, CD300A, MYO5A, SFMBT1, MGMT, ZNF354A, RAB22A, ZNF875, MAL2, VCY, TRAPPC6A, GSTA3, SPANXN4, TNFSF4, HOOK2, ZGPAT, FBXO44, OR7E19P,
ZNF654, PACS2, MARCHF2, ADGRG1, SGK2, ZNF707, HSF2BP, ZBTB41, IGLC1, ZBTB7B, RAB4B, ZNRF2, KRT13, DEFB121, IGSF3, SPECC1, SLC35D2, WBP2, RSPH1, HINT2, DNAJC5, LAMA5, TEF, SMCR8, POLD4,
KBTBD7, SPOCK2, PDXDC1, PCDHA2, NEURL2, CELSR1, ZER1, ELMOD1, SSH3, ZNF485, LELP1, DAAM1, ZDHHC23, ITM2B, ART1, IGLV3-1, OR4C46, RIMS4, OR4C12, ZC3H11A, NAGK, PIK3C2B, KLC4, GOLGA2, LSR,
ZBTB37, OR5B3, CDY1, SLC16A13, PPIC, ARRB1, ATP6V1A, DLG3, AP1G2, CCDC120, PLA2G10, FAM110C, CA5A, TBC1D10A, RDH16, CYP2A13, CLMN, MFAP4, RASEF, TMEM185A, ICOSLG, THRB, MINK1, STX16, ARRDC5,
ITPRID1, DNAJB2, CBX4, TDRKH, ATCAY, STAT2, TSPAN10, RDH10, RBM11, SLC16A2, CCRL2, IL10RB, CYP4F2, IGLC2, KLF11, DMRTC1, ZSWIM7, EFNA1, CALML6, OTUD7B, OR13C3, SLC44A2, ZNF56P, DHRS7, HOXB1,
GGPS1, ABLIM1, CELP, ALKBH5, PLD2, F11R, HIPK3, TSNARE1, RABGAP1, LY6E, CCNG2, SDC1, PRRG4, DEFB130A, ZNF185, OR8U1, WWOX, SLC33A2, TM7SF2, ZNF704, CCL23, PCLO, RSPH10B, MTHFR, MS4A2,
CYP4F12, DMC1, FBXO47, IFNA10, DOCK6, OR10A2, AQP12B, ZBTB46, SLC44A3, KCNMB1, TMEM116, SULT1A2, OR1L3, GSN, OR6C6, TSGA10, SRY, TRPV1, IL17RC, OR56A4, FAM90A1, OR13C5, RALGDS, NCBP2L, PGBD2,
KRTAP4-5, CLEC4E, IRF2BP2, KMT5B, SNX13, CUEDC1, PTTG1IP, TYSND1, ACOT8, CLN3, WSCD2, OR5F1, SSX2, DPPA3, PRDX5, CHD6, SAMD10, SIRT4, UNK, TC2N, RAD9B, SERTAD4, PATJ, STRBP, DSC2,
CNOT12, HDAC11, IGKV1D-42, GPR108, SYNGR1, SH3YL1, HIVEP1, ZNF331, ZNF155, PRPF6, LMX1B, SYCN, ZNF678, FAM135B, TRIM61, PLGLB1, PPM1B, AFF1, ZNF671, EVPL, SREBF1, SOX9, DSCR4, RAB11FIP4, UGT2B17,
PRRG2, CD82, SH3BGR, LCE3D, CCDC24, ZDHHC24, PCDH11X, SULT6B1, COG3, SCGB1C1, OBP2B, PIPOX, DIDO1, DIS3L, STARD10, ZDHHC11, TBC1D17, MMAB, KCNJ6, RPS6KA5, SGPL1, ASCL4, ODAD1, CYSLTR1, MACROD2,
TMEM81, KLHL9, PAN3, CST1, CD37, TFAP2C, CLDN2, DEFB112, ERGIC3, ZNF257, TCF24, LRATD2, KCTD16, RAPGEF5, RNASET2, ZFP30, ZNF687, ZNF117, TMEM79, STX6, STARD6, RPL31P10, TSEN34, ZNF239, TMEM183A,
HLA-DQA1, PEX13, GNPTG, ITPKB, OR56A1, PATZ1, NRL, BFSP1, CYB5R1, NHSL3, OR1N1, ATXN7L1, RHOV, HSPA1A, TMEM132C, ACVR1C, MID2, MANSC1, DEFB110, GABARAP, TOM1L2, TEKT5, COBLL1, ISG20, IFT70B,
NACA2, MAN1B1, CLDN7, ZNF479, TNK1, TMEM102, DNAL4, DYDC1, PFKFB2, DND1, FFAR1, XAGE5, MAPK3, SCD, ZNF768, ACBD3, TIAM1, GRB7, GRK2, GFUS, CNFN, PICK1, CA7, LTBP1, DAND5,
KRTAP5-9, ARHGEF16, VPS28, CYB561D1, NTRK3, TSPAN33, SLC43A2, DENND1C, OR2M2, CCDC9, ZNF157, MTA3, CRYBG1, MORN1, RGL2, KRTAP5-1, ADD3, OR10H5, IL17RD, PBXIP1, TSPAN9, MYORG, STXBP2, MYH2, ARFGAP1,
MAGEB16, GRTP1, ZNF497, OR4K13, VAMP2, TMEM95, BSX, CATSPER2P1, SFT2D3, CTSH, GOLGB1, IGLV2-8, PIP4K2C, NIPSNAP1, CDKL4, OR52E5, TMC6, UPK2, OSCAR, DNAJC4, USP43, RIT1, TNFSF12, C1QL4, CGGBP1,
EIF4EBP2, CNNM4, BTN1A1, KRTAP5-7, DMAC2L, PTAFR, CALCB, THBS3, EPHA1, CFHR2, PSD4, EPB41L1, GULP1, VPS8, SULT1A1, PPCS, BRF1, VPS37C, GBA1, ZNF513, CAMK1D, SH3PXD2A, MS4A4A, ZFP14, C5,
PYGO2, STOM, BSPRY, ACADVL, ZNF217, PPP1R16A, DPRX, SPSB3, VN1R4, SEMG1, TTTY6B, ALKBH7, HS6ST1, CST4, TEX13B, MGAT4A, ADPRHL1, KRT26, OR7A17, TES, PRUNE1, RNF103, CYP11B1, ZNF710, PEX6,
RAB1B, ZNF713, TXNDC16, GPR18, CAMK2G, TANC1, ZHX2, KRABD5, RBMY2BP, SP1, LMBRD1, NDUFA13, ADCK5, AQP7, FRAT2, DNAH6, RGR, FZD4, MLLT3, UBE2Q1, TESK1, KRTAP10-4, MORC2, STX19, TBC1D23,
TTC9, SLC18A1, AKAP10, ICA1, RNF187, TUFT1, SLC25A23, MAGEB4, GM2A, PSAP, WDR26, WBP1, PGA5, WFS1, LRFN5, ARL15, VWA2, SRGAP3, BCAP31, CST6, RNF167, OSTF1, CXCL16, CABLES2, TMEM134,
TPD52L3, NEIL1, SAMD12, B3GNT4, SPIRE2, HBP1, AMTN, CKMT1B, ATG16L2, REEP6, GLOD5, ERBB3, PDPK1, CCDC110, MSX2P1, LLGL2, RASL11A, GALT, MBD5, ESCO1, MYO1G, PACSIN3, OR13C9, ZNF165, DGCR6L,
SLC27A1, TBC1D9B, LYNX1, ZNF765, CASZ1, RPL32P3, ZZEF1, ZSWIM3, LRP10, PCMTD1, BBS1, GUCA1A, SPACA5B, DNASE2, TMEM141, EFCAB5, CFHR4, PHF12, TMEM135, MYO15B, MBNL3, NEXMIF, RABEP1, OR10P1, LRRN1,
OR1L6, EFNA3, AVIL, GOLGA8G, OR6C70, PRAMEF1, ZNF785, TP53INP1, MTAP, HAP1, IFNA14, RBM4, SMPDL3B, CLEC3B, MAP7, USP21, ZNF16, PLD1, CPT1A, ZNF273, OR7E85P, ZC3H6, SEMA4B, H1-5, TAS2R42,
OR5K4, OR4E2, PAFAH1B3, PMS2P2, TMEM63B, DAZ2, GLB1, TSSK6, ARL8A, OR1J2, ZFP3, EFNA4, GNAT3, ZNF320, ZNF680, H2AC13, PIGX, ALAS2, EPHB3, HDAC10, LMOD1, SERTAD3, GALNS, ADCK1, SEMA4D,
OTUB2, UNC45A, DNASE1, MAP4K3, ZNF425, SH3BP5L, NAB2, FABP3, ZSWIM4, OR4N4, PRAMEF17, IGHA1, NAPSB, CCDC33, RAI1, EML2, KATNIP, PJVK, H2AJ, GRHL2, GPR137B, FBXL9P, UBE2H, EFEMP2, KREMEN1,
RAB37, ACOT4, DGCR6, FRK, RALGPS1, ZNF493, MPZL3, MLPH, ATP6AP1, MAF1, GSTM3, TRPT1, B4GALNT4, MIB2, SBK1, KRCC1, SLC67A1, GPR107, ZNF641, DHRS1, NDST1, DENND4C, TPPP, ZNF486, ASB9,
ZNF251, ATOH1, ACVR2A, HSPA2, SLC25A11, SHROOM4, ZNF761, AMIGO1, FAM117A, GJE1, SLC25A35, RBM4B, SYP, HHAT, ARHGAP8, DHTKD1, LYPD3, AQP7P2, TRPS1, EGFL7, MIDN, DEFA3, TNNI3, RNF144A, OR6C65,
BIN2, ANKRD18A, PERP, NBPF3, MYO5B, OR52K2, FSD2, RIMS3, WDTC1, ZNF208, ZNF766, EHF, PCDHA3, LHX6, GPR37, YPEL3, SAT1, GALNT3, CCR8, SNN, SQLE, NBPF7P, AGA, CAPN8, PRAMEF14,
REST, PPP1R3D, CYLC1, PRKAR2B, RHBDF1, OBSL1, YPEL2, LIPM, PNPLA4, ZNF490, TSPAN17, FRMPD3, DNAH1, FUT1, LUZP2, LRRC8E, SUDS3, SLC45A4, ING4, LRFN1, PNKP, KCNK7, NANOG, PPY, FKBP8,
STAP1, OR5H6, CORO2A, SOHLH1, PXDN, PKP3, SMYD2, PBLD, HSD17B7P2, ZNF28, FOXD4, MARVELD3, OR11K1P, TTLL9, FETUB, TMEM187, UPK1A, ZNF101, PNCK, BSDC1, TRGV11, ZNF429, OR2S2, NHLRC1, CKAP4,
PBX1, RAB15, HSD3B7, TRIM11, ZNF33A, VPS54, PROK2, DRC10, AP3B2, NOTCH3, ZNF805, SEPTIN14, ZNF514, TSPAN15, AVPR1A, SELL, RAC3, CDH3, SGSM1, SERINC4, LDOC1, GPR137, CD1D, HEY2, CBFA2T2,
GSTZ1, PYGL, PHF23, ZNF705A, MTMR3, MAP2K6, STON2, NRIP1, IGKV1-5, GTF2IRD2B, FGFR4, NECTIN1, IL31, ARL11, SPRR1A, HEXIM2, SNX21, CDC50B, ARHGAP27, CTSA, SLC35E2A, GPBP1L1, KRTAP5-10, COQ6, TMPRSS11E,
HCN3, IGHV1-69, PMCHL1, SPINT2, HTN1, CHD3, HRC, GRB14, GZMB, U2AF1L4, TXNDC17, BCL7A, RHBDD2, OTOP2, MYO5C, SYNGR4, PAK4, NDRG2, SPTLC2, GIPC1, CAMTA2, HSFX1, CYP24A1, KCTD19, GMIP,
SLC2A11, RABL2B, GPC3, TM9SF2, ZNF404, TM2D1, OR2J1, SLAIN1, BAZ2B, P2RY1, CYP2C8, SLC2A2, SLC35H1, LTBP3, PRSS22, CAPN5, OR6C1, MARK2, CDK3, CACHD1, RNF169, OR6V1, ADGRG4, DAB2IP, SMG6,
NCOA2, TAC3, OR4F15, ZNF107, FFAR2, GPRASP2, ARSG, KIFC2, MAPK13, NEO1, CTXN3, MESP2, HR, ELL3, TESMIN, ZFHX2, CCR2, IGHE, MPPE1, LMTK3, RABGAP1L, PFKFB4, PLXDC1, PDCD4, SHF,
ZNF232, TREML4, OR2Y1, AGBL1, CCT6B, NGRN, SACK1H, PIP5KL1, GLI4, GDF5-AS1, CNTN3, CD177, ZNF253, AKAP9, RTKN, GZMH, ATP9A, OR2A7, FGF7P2, KIF13B, ARID4B, SOX15, TMED4, TMEM174, COQ8B,
KRT40, PLXND1, BTBD8, BOLA1, CCS, RTN4R, STXBP5L, THSD1, CDY1B, SEL1L2, CATSPER2, MYCN, DSP, CGN, KCTD21, S100A11, GCHFR, PLCD1, A2ML1, PLCZ1, ANKRD13D, LCE1A, OR1G1, OR4K2, SLC6A9,
FAAH2, TRAF3IP3, GPRIN2, SCYL3, H3-3A, SHMT1, NEU1, OR2M3, PSTPIP2, RRAGD, DENND11, ZNF91, FAAH, GLRA2, FZD1, CORO1B, STYK1, PRY, PARD6B, YPEL1, PHEX, TMCC3, PAX6, RAP1GAP, SLC39A11,
ZNF235, HSFY1, PROM2, KIF26A, FOXJ1, TSPAN14, LAMP1, TAX1BP1, S100A14, DEFB126, TPTE, SYDE2, GK5, IL12RB1, APOF, ERN1, JAG2, PI15, USP50, KRTAP5-6, ZNF682, SACK1B, CXXC5, LEMD2, GRHL1,
SPINT1, CLEC4G, SH3BP2, GRIPAP1, CLCN7, ALOX15, TLK1, DNAH17, PAIP2B, VPS45, ATP1A3, IRX5, ACOX1, ASH1L, CRYBG2, SERINC2, ARL4C, PRAMEF19, BCAM, OXR1, BOK, MAGEF1, SDCCAG8, OR2L13, IGLV1-47,
SMG5, MPND, TTLL1, FLII, PLCG2, LRIT2, COQ10B, MAGEE1, FAM120AOS, ABTB1, LSM14B, ZFAND6, SFMBT2, ALDH4A1, ZNF658B, TCP10L3, NODAL, YIPF3, CALCOCO1, SLC22A17, RBP5, MAGEB2, JUNB, ACAA1, SEC16A,
GRAMD2A, RAB9B, SLC25A45, OR4Q3, ANKRD31, OR2T1, CALML3, IGKV4-1, ELF3, TP53I13, SHARPIN, KLF3, OR2A1, PALMD, RYR3, PSKH1, TMEM59, PRRT3, DUSP28, ARF5, TTC21A, FRMD8, TRPM4, KLHL24, OR11H1,
SLC1A4, IRX3, AKR1D1, SEMA4A, PFKL, ARHGEF5, TNF, SPAG1, PRKCSH, ZNF608, CCDC97, ZNF709, THSD4, CHMP4B, CEACAM8, PDZK1, ZFYVE1, EEIG1, CCL3, VAPB, CD53, OR2A5, SAP30L, SLC35A2, SEPTIN3,
ARFIP1, SYTL2, HCN2, CBX7, RNASE10, HACD4, ROR2, PRAP1, EXOC6B, MS4A10, PRKCI, CC2D1A, ONECUT2, CADM4, MBD6, APOL5, ATG2A, PDK2, CEACAM7, MYL3, ZNF138, OR4K15, PAOX, SLC25A1, ZNF701,
PDZRN3, NUCB1, MYH14, ZNF83, TMED10, IL3RA, EPB41L4A, SFTPD, RGS9, ANKRD6, ABCF3, TSPYL5, PIK3R2, COX4I2, DLX3, SYCP2, AGRN, ZC3H3, TTC19, CREBL2, STAMBP, NPHS1, OR51S1, TBPL2, TSPAN1,
MVK, SHANK2, SOS2, NBPF6, BRWD1, HP, D2HGDH, SS18L1, RPP25, OR5AR1, ADM2, ZNF747, ITGB4, TSPY1, SIGLEC11, TP53I11, FCGBP, NDN, NTN1, ANKRD22, LCN9, TKFC, DVL2, ZNF534, IER5L,
NUDT22, IER2, DUSP22, GPR153, CD72, CHDH, IGSF5, ZNF711, ZSCAN4, THY1, MTIF3, SDHC, BCL9, KLHL12, KIR3DX1, SPR, DRC4, MREG, ITM2C, TESK2, NUCKS1, IL33, BEX4, HMX2, FOS,
MAN2B2, EMID1, TEX101, LCE1C, ENSA, CACNB3, ATP6V1G1, FBXO27, KLHL22, LARGE2, RBMY1A1, ZNF708, ARSD, WWC3, RABEP2, PEX10, C1QL3, GSK3B, PLEKHH1, ZNF667, IGLV1-50, CCDC40, OR2L1P, ATP6V1H, PLEKHG3,
MUC16, IGFBP2, ST8SIA6, PPP2R5A, SYCE2, PDE9A, OR51A4, SHE, CRY2, KLK7, TMEM63C, LIPH, SLC39A1, FCGRT, LYZ, PCSK5, S100A1, CYP4F3, PRKAR1A, PNKD, SNX30, CIBAR2, DNAI1, ADAM15, SPEF2,
RPL3L, GTF2IRD2, ZFP64, GPRC5C, SYT15, HSF5, KIAA0319L, DBNDD1, ZNF274, KRT17, ATPAF2, DDX17, ZNF461, TMEM94, PGPEP1, TDRD6, TUBAL3, PRG2, BAMBI, SLC12A2, RPS6KL1, CDH15, ZNF468, HFM1, TMEM132B,
OR4A47, ZNF763, CKB, TTC6, KRTAP5-3, PCDHA5, PF4V1, DDB2, ABCD1, TIGD3, FCGR1A, ADSS1, UBAC2, TNNT1, TMEM87A, TMEM105, ELMO2, FGFR2, LCN12, BAZ2A, TCP11L2, CCKAR, ID2, ZBTB7C, ARHGEF7,
H2BW2, PCYOX1, FLCN, PRDM6, HECTD1, CD40LG, THNSL2, ARHGEF11, HGD, SPATA19, PRKCE, FBXL16, TSPAN12, ARHGEF19, OR6C4, CETN2, CKS1B, LRRC26, SLC66A3, STYXL2, BABAM2, SLC29A4, CNOT6, MCF2L, S100A7P3,
DBP, PITPNM3, SLC67A1-AS, CRELD1, ROGDI, PPFIBP2, HSH2D, MEGF8, ZDHHC13, HEPHL1, SETD6, HACL2, PLA2G6, PEX19, CADM2, ABHD8, SLC25A29, BRD3, ACP5, WNK2, GPR149, OR13A1, RAB20, ELF5, CDH26,
SPRY3, RNF19A, ASAH1, ZXDC, PER2, HMCN2, DUXA, ZNF446, ZDHHC20, RASSF6, ZNF677, ZNF350, ARFGEF2, FOLH1, PLAAT1, CALCA, MMP15, LARGE1, SLC35E1, LYZL2, BAIAP2L1, CEACAM5, CNIH2, FBXL19, PRRC1,
KRT15, H6PD, ZNF114, SIRT2, FOLR1, KRT37, ITGB2, KCNMB3, ITPR2, KRTAP6-3, SERHL, YBX2, CHRDL2, DTX4, SMYD4, ZSWIM5, ZNF7, CNPY1, KLHL25, UBB, SUSD2, OSR2, PNPLA7, WASL, ANKS1A,
RHBDL1, HTR1F, CRAT, PPOX, ZNF93, RASA4, AMELY, ZNF419, KRTAP19-5, PIGZ, PLEKHG1, CLSTN3, OCRL, MBP, LRRC45, YY1AP1, CR1L, KLC3, OR4D2, FAM90A25P, TRDN, OTUD1, SUSD4, TMC4, ZNF74,
RLN3, GPAA1, RNASE12, VCX3A, GRN, OR2T5, OR10AG1, APH1A, RETREG3, ZNF599, RETREG1, TMEM127, P2RY8, GUK1, MIA2, DHRS7B, KRT42P, SLC4A11, LGALS9, ZNF141, GSTK1, IFNW1, FER1L6, ZFYVE19, CYP27C1,
KRT19, AKR1C8, TM9SF4, CBLN3, UNC13A, ESPN, TNFRSF10C, ADGRL1, MYB, SLC39A5, PLEKHG5, KRTAP19-1, RNF13, FN3K, COX6A1, ZNF783, MDK, TNFSF15, SLC16A4, EXOC4, BCORL1, EME2, OR5AS1, ERP27, BARX2,
PI3, PLA2G4F, NEK8, HLA-DRB5, ESPNP, TIRAP, TSNAXIP1, QPRT, CTAG1B, FGFR3, TMEM143, PPFIA1, NFYC, RAD21, CHMP5, NMRAL1, BTC, EFCAB6, PCNX3, ADAMTS13, MEIS3, PTPRCAP, SIGLEC14, SHROOM2, DIRAS1,
SLC9D1, PRB3, ARVCF, MAPK8IP2, HMGCS1, ZNF436, PLAGL2, HEATR5B, RAB27B, PRSS27, TCF20, KRT16, DLST, BAHCC1, ZMAT1, NBPF22P, TBC1D10B, TAF7, MGA, TLE1, TSC2, STYXL1, PRR9, KIAA1217, ZNF140,
CES3, SEMA4G, BDKRB2, INTS6, APLP1, ZNF396, CEACAM16, ZCWPW1, SH3RF1, FAM110A, PRODH, NXNL2, NDUFB9, SULT2B1, STOX1, RFPL4B, BGLAP, ZNF627, SPNS2, CBX8, FREM1, RPAIN, RGN, CASD1, TAS1R1,
KCTD1, ST6GALNAC2, SPN, RAB40B, HEPH, TEX11, UBQLN4, S100A13, KSR2, RGL3, TBC1D10C, TMPRSS7, OR10G6, SH3BP5, TMEM53, TGIF2LX, PPM1A, FIS1, RPS4Y1, PPP1R13B, DMPK, ZNF676, VSIG1, ATP8B4, DAPL1,
AKAP5, SCN8A, WNT9B, TRBV3-1, GPR22, ZNF555, NPNT, ZNF347, PRDM12, ZNF181, AMOT, MAP4K2, LONRF2, OR7E91P, NBPF15, TBC1D3C, DEFB106A, IQCN, TLR5, OSGIN2, DIPK1B, MEP1A, REEP1, GRIK4, SCAMP4,
TRIM73, TSPYL2, ZNF43, DCP2, TMEM65, PLCB1, PTP4A3, KIAA1191, DCDC2, PIK3IP1, NT5DC4, CEACAM1, TMEM171, CCDC121, ABCC10, LRG1, MATN2, DAP3, CDKN2A, FXR2, ANKRD12, OR12D2, MRTFB, ELOA3P, ZMAT2,
WHR1, PYM1, ACOXL, OTULINL, PHF2, SULF2, CBLN1, PLAAT4, MBTD1, ABAT, ZNF467, CORO1A, TNFSF10, CTNS, YIPF6, TMEM40, GABRP, LLGL1, VRK3, PLCH1, PPFIA3, ZNF582, CPM, OR4A13P, KRT83,
IFT70A, RIGI, PCYT2, SDS, UNC119, SREBF2, MACROH2A2, ABTB3, ALDH3B2, CRYL1, MOGAT2, CRIPT, CALB2, RC3H1, BBOX1, CCL11, SCGN, RNASEL, OR9K2, CYP4Z1, ATP8A2, PSG6, ATP2C2, SLC1A2, SP3,
ZNF629, RMND5B, RGS21, ZNF626, KCNJ11, ECH1, TOX3, CAMK2N2, GDPD3, SV2B, KCNK5, ACY3, RASSF2, CLSTN2, RIPK1, AFF3, MS4A13, GIMAP2, PIP4P1, AKR1B10, CYP2C18, MEGF6, ATP6V1C2, OR4S1, NKAPL,
OR5H1, TMC5, UGT1A1, DOCK8, HSF4, DVL3, ATP2A3, ATP1B4, PEX1, TMEM52, SBNO2, WDR45, SCRIB, STXBP6, ZNF382, ANOS1, RASGEF1A, ZFP2, CDK5RAP3, FGFBP1, FUT9, ORMDL3, ZBTB3, CPSF1, ANKRD49,
MAFB, ALOX12P2, MX1, TRIM62, DOLPP1, SLC16A5, MALL, IL1RN, KRT6A, GLRA4, RORA, VTCN1, ZNF491, PIGV, TBX1, RWDD3, TMEM63A, BLNK, OLR1, ENPP3, IFT88, LILRB2, MUC20, CHRM1, LYZL1,
GRIN3B, CTSF, TNN, TMPRSS4, FGD5, SPG11, B3GNT3, RIPK3, MAPK10, CASK, BMP7, VCX2, SLITRK6, USPL1, LFNG, EFNB3, OR5B21, NCALD, BTG2, PIP5K1B, SSPN, S100P, TMEM139, CREB3L4, ZNF610,
RPN2, VANGL2, CD200R1, ZNF415, EPGN, CAPN13, SIDT1
